# Systemic Autoinflammatory Disease, X-Linked

Organism: Homo sapiens
Source: Rat Genome Database disease ontology annotations
Evidence codes: IAGP association of genotype and phenotype

Thuis disease is characterized by the onset of systemic autoinflammation in the first months of life. Features include lymphadenopathy, hepatosplenomegaly, fever, panniculitis, and nodular skin rash. Laboratory studies show hypogammaglobulinemia, autoimmune cytopenias, elevated serum inflammatory markers, and a type I interferon signature.

Genes annotated directly (1):
- IKBKG (inhibitor of nuclear factor kappa B kinase regulatory subunit gamma): IAGP from ClinVar; IAGP from OMIM; IAGP from ClinVar PMID:15229184; 1 more

Identifier: DOID:9002139
Synonyms: SAIDX
Parent terms: is a X-linked monogenic disease; is a Hereditary Autoinflammatory Diseases
